GO term: phenylalanine 4-monooxygenase activity
Species: Xenopus tropicalis
Database: Gene Ontology annotations
Description: Catalysis of the reaction: L-phenylalanine + tetrahydrobiopterin + O2 = L-tyrosine + 4-alpha-hydroxytetrahydrobiopterin.
Identifier: GO:0004505
Synonyms: phenylalanine hydroxylase activity
Parent terms: is a oxidoreductase activity, acting on paired donors, with incorporation or reduction of molecular oxygen, reduced pteridine as one donor, and incorporation of one atom of oxygen
Aspect: molecular function
Evidence codes: IBA biological aspect of ancestor; IEA electronic annotation

Genes annotated directly (1):
- pah (phenylalanine hydroxylase): enables, IEA; IBA
